Gene class: Brain expression cluster 18: Non-specific - Mixed function
Species: Homo sapiens
Database: Human Protein Atlas

Genes (61):
- ABCD1 (ATP binding cassette subfamily D member 1)
- ANKRD9 (ankyrin repeat domain 9)
- AP4M1 (adaptor related protein complex 4 subunit mu 1)
- BORCS6 (BLOC-1 related complex subunit 6)
- CIMAP1D (CIMAP1 family member D)
- CTDP1 (CTD phosphatase 1)
- CYBC1 (cytochrome b-245 chaperone 1)
- DEXI (Dexi homolog)
- DNAJC4 (DnaJ heat shock protein family (Hsp40) member C4)
- ENGASE (endo-beta-N-acetylglucosaminidase)
- ENSG00000290318
- ESRRA (estrogen related receptor alpha)
- FAM174C (family with sequence similarity 174 member C)
- FHIP2B (FHF complex subunit HOOK interacting protein 2B)
- GIPC1 (GIPC PDZ domain containing family member 1)
- GRAMD1A (GRAM domain containing 1A)
- HCN2 (hyperpolarization activated cyclic nucleotide gated potassium and sodium channel 2)
- HS3ST5 (heparan sulfate-glucosamine 3-sulfotransferase 5)
- IGKJ2 (immunoglobulin kappa joining 2)
- IGLV3-9 (immunoglobulin lambda variable 3-9)
- ISG20 (interferon stimulated exonuclease gene 20)
- LOC128071547 (uncharacterized LOC128071547)
- MAFF (MAF bZIP transcription factor F)
- MAFK (MAF bZIP transcription factor K)
- MSLN (mesothelin)
- NFIC (nuclear factor I C)
- NPLOC4 (NPL4 homolog, ubiquitin recognition factor)
- NR1H2 (nuclear receptor subfamily 1 group H member 2)
- NUDT22 (nudix hydrolase 22)
- PEX6 (peroxisomal biogenesis factor 6)
- PIK3CD (phosphatidylinositol-4,5-bisphosphate 3-kinase catalytic subunit delta)
- PIM3 (Pim-3 proto-oncogene, serine/threonine kinase)
- PLEKHJ1 (pleckstrin homology domain containing J1)
- PLLP (plasmolipin)
- POLGARF (POLG alternative reading frame)
- PPP2R3B (protein phosphatase 2 regulatory subunit B''beta)
- PTPRCAP (protein tyrosine phosphatase receptor type C associated protein)
- RAB11B (RAB11B, member RAS oncogene family)
- RABEP2 (rabaptin, RAB GTPase binding effector protein 2)
- RCC2 (regulator of chromosome condensation 2)
- REPIN1 (replication initiator 1)
- RRS1 (regulator of ribosome synthesis 1)
- SAC3D1 (SAC3 domain containing 1)
- SHLD2 (shieldin complex subunit 2)
- SIRT6 (sirtuin 6)
- SLC10A3 (solute carrier family 10 member 3)
- SLC38A10 (solute carrier family 38 member 10)
- SLC39A13 (solute carrier family 39 member 13)
- SMG5 (SMG5 nonsense mediated mRNA decay factor)
- SPDYE2B (speedy/RINGO cell cycle regulator family member E2B)
- THEM6 (thioesterase superfamily member 6)
- TMCO5A (transmembrane and coiled-coil domains 5A)
- TMEM259 (transmembrane protein 259)
- TNIP2 (TNFAIP3 interacting protein 2)
- TRIM56 (tripartite motif containing 56)
- VAC14 (VAC14 component of PIKFYVE complex)
- VPREB3 (V-set pre-B cell surrogate light chain 3)
- WWP2 (WW domain containing E3 ubiquitin protein ligase 2)
- ZNF444 (zinc finger protein 444)
- ZNF787 (zinc finger protein 787)
- ZSWIM4 (zinc finger SWIM-type containing 4)
